# Usher syndrome type 1

Organism: Rattus norvegicus
Source: Alliance of Genome Resources disease annotations
Evidence codes: IEA electronic annotation

An Usher syndrome characterized by profound congenital deafness, vestibular dysfunction and early development of retinitis pigmentosa.

Associated genes (4):
- Cib2 (calcium and integrin binding family member 2): implicated via orthology, IEA based on Cib2 (Mmu)
- Espn (espin): implicated via orthology, IEA based on ESPN (Hsa)
- Myo7a (myosin VIIA): implicated via orthology, IEA based on MYO7A (Hsa), Myo7a (Mmu), myo7aa (Dre)
- Ush1c (USH1 protein network component harmonin): implicated via orthology, IEA based on USH1C (Hsa)

Further genes annotated to more specific terms (3):
- Cdh23 (cadherin-related 23)
- Pcdh15 (protocadherin related 15)
- Ush1g (USH1 protein network component sans)

Identifier: DOID:0110826
Synonyms: US1; USH1; Usher Syndrome, Type I
Parent terms: is a Usher syndrome
Child terms with annotated genes: Usher syndrome type 1B (1); Usher syndrome type 1C (1); Usher syndrome type 1D (2); Usher syndrome type 1F (1); Usher syndrome type 1G (1)
